Organism: Homo sapiens
Source: miEAA, NPInter mature

microRNAs (59):
- hsa-miR-410-3p
- hsa-miR-141-3p
- hsa-miR-338-3p
- hsa-miR-3148
- hsa-miR-199b-3p
- hsa-miR-7-1-3p
- hsa-miR-199a-3p
- hsa-miR-655-3p
- hsa-miR-328-3p
- hsa-miR-152-3p
- hsa-miR-497-3p
- hsa-miR-517-5p
- hsa-miR-148b-3p
- hsa-miR-620
- hsa-miR-2277-3p
- hsa-miR-559
- hsa-miR-32-3p
- hsa-miR-603
- hsa-miR-26a-2-3p
- hsa-miR-193a-3p
- hsa-miR-1297
- hsa-miR-548j-5p
- hsa-miR-101-3p
- hsa-miR-21-3p
- hsa-miR-548a-5p
- hsa-miR-4325
- hsa-miR-195-3p
- hsa-miR-297
- hsa-miR-1225-3p
- hsa-miR-548h-5p
- hsa-miR-1251-5p
- hsa-miR-548d-3p
- hsa-miR-26b-3p
- hsa-miR-630
- hsa-miR-299-3p
- hsa-miR-16-2-3p
- hsa-miR-26a-1-3p
- hsa-miR-577
- hsa-miR-222-3p
- hsa-miR-1270
- hsa-miR-548w
- hsa-miR-361-3p
- hsa-miR-128-3p
- hsa-miR-548m
- hsa-miR-3122
- hsa-miR-1302
- hsa-miR-548i
- hsa-miR-140-3p
- hsa-miR-548s
- hsa-miR-548b-3p
- hsa-miR-384
- hsa-miR-200a-3p
- hsa-miR-142-3p
- hsa-miR-3129-5p
- hsa-miR-369-3p
- hsa-miR-548c-3p
- hsa-miR-513a-3p
- hsa-miR-148a-3p
- hsa-miR-590-3p

microRNA set: PLCB1
